PMC8481886-Table 1.xlsx-A subsets-UC MSC MSC
Homo sapiens, Enrichr library Rummagene transcription factors

Study: PMC8481886
Set type: gene sets mined from supplementary tables of open-access papers
Resource: https://rummagene.com/

Genes (330):
A1BG, ABCA3, ABTB3, ACSF3, ACSS3, ADAMTS4, ADAT2, ADCY10, ALDH1A1, ANKLE2, AP1S3, APOA1, AQP6, ARHGAP11A, ARHGAP42, ARSI, ATOH7, ATP10D, ATP6V0D2, ATXN2L, B3GAT1, BCAN, BDP1, BHLHE41, BRIP1,
BROX, C1QL2, C2CD4C, C4A, C4B, C4B_2, CACNG6, CACUL1, CALML5, CAMK4, CASP8, CCDC110, CCDC121, CCDC183, CD200, CDC73, CEACAM21, CENPC, CEP120, CEP68, CFAP74, CGAS, CHN2, CHTF8, CLDN23,
CLDN4, CMTM1, CNTN1, COLEC11, COX16, CREB3L1, CREM, CSMD1, CST7, CSTF1, CTAGE1, CTAGE15, CTAGE4, CTAGE6, CTAGE8, CTAGE9, CTRB1, CTRB2, CXCL5, CXCL6, DACH1, DBF4, DCAF1, DCAF4, DCAF4L1,
DCAF4L2, DERPC, DHRS9, DHX58, DLK2, DMD, DNAJC22, DNMBP, DOK1, DTYMK, ELAPOR1, ELAVL3, ELMO3, EPCAM, EPHA3, EPHX2, ERCC4, ETV2, FAM171B, FAM241B, FAM25A, FAM25C, FAM25G, FAM81B, FAXC,
FKBP7, FOXF1, FOXI3, FRS2, FRY, FSD1L, FXN, GAB1, GALNT18, GBP1, GBP2, GBP3, GDAP1, GGT1, GGT2P, GGT3P, GGTLC1, GGTLC2, GGTLC3, GHRHR, GPA33, GPR156, GPRC5B, GRIK2, GTF3C4,
HCK, HFE, HIPK3, HOXA13, HOXD10, HSF1, ICOS, ICOSLG, IFIH1, IL1A, IL20, IL33, INHBA, INTS6L, IP6K3, IRF2, IRS4, JCAD, JRKL, KCTD16, KDF1, KIAA1958, KLRG1, KRT75, KSR1,
LAX1, LBX2, LDHAL6A, LDHAL6B, LENG8, LIN7A, LSM14B, LUZP2, LY6G5C, LYPD2, LYZ, MAP9, MARK1, MCC, MDM4, MEI1, MFAP3L, MFSD2A, MIA2, MICU3, MOCS3, MPEG1, MTMR1, MX1, MX2,
MYL1, MYORG, MYRF, NAA11, NBR1, NEUROG2, NOL9, NOS3, NPPB, NPY, NRROS, NRXN3, ODR4, OPRD1, OR12D3, OR4C12, OR4D10, OR51E2, OTUD7B, P4HA3, PAPOLG, PARM1, PCDHGA10, PCYT1A, PDE4DIP,
PHF6, PLAC1, POGZ, PPIL2, PPP4R2, PRLR, PRSS1, PRSS2, PRSS3, PRSS3P2, PRSS8, PTPRH, PTPRJ, RANBP2, RARB, RBM39, RFLNA, RFX3, RGP1, RGS11, RGS21, RHBDL3, RINL, RNF180, RNF6,
RTN1, S1PR1, S1PR4, SCIN, SCRT1, SELE, SEMA3D, SEMA6A, SETD7, SGPP1, SGTB, SH3GL3, SH3TC1, SIKE1, SLC16A14, SLC18A1, SLC22A7, SLC24A3, SP6, SPDYA, SRD5A3, SREK1IP1, SRGAP2, ST6GALNAC5, STARD4,
STMN2, STYX, SYNPO2L, SYT1, SZT2, TACR2, TACR3, TAFA3, TASL, TBC1D12, TBCEL, TCF21, TDO2, TEX9, TINAGL1, TLR3, TM6SF1, TM6SF2, TMEM161B, TMEM191B, TMEM191C, TMTC2, TNFSF12, TNFSF12-TNFSF13, TNIK,
TNKS, TOR1AIP2, TPD52, TREML1, TRIM16, TRIM16L, TRIM34, TRIM43, TRIM43B, TRIM49, TRIM49B, TRIM49C, TRIM49D1, TRIM49D2, TRIM51, TRIM51G, TRIM59, TRIM64, TRIM64B, TRIM64C, TRIM77, TRIML1, TRPV1, TSPAN15, TSPAN8,
TXLNG, TXNL4A, UBE2B, UBXN7, USP18, USP32, USP41P, USP54, USP6, VAT1L, VPS53, VTN, VWA3A, WASF1, WDR49, WDR76, WNT3, XRCC4, YY2, ZBTB32, ZC3H11A, ZC3H11B, ZC3HAV1L, ZFP57, ZKSCAN8,
ZNF236, ZNF623, ZNF670, ZNF703, ZNF880
